GO term: RNA-directed DNA polymerase activity
Species: Xenopus tropicalis
Database: Gene Ontology annotations
Description: Catalysis of the reaction: a 2'-deoxyribonucleoside 5'-triphosphate + DNA(n) = diphosphate + DNA(n+1); RNA-template-directed extension of the 3'-end of a DNA strand by one deoxynucleotide at a time.
Identifier: GO:0003964
Parent terms: is a DNA polymerase activity
Child terms with annotated genes: telomerase activity (4)
Aspect: molecular function
Evidence codes: IEA electronic annotation

Genes annotated directly: enables, IEA (9):
- LOC101734517 (uncharacterized LOC101734517)
- LOC108647426 (uncharacterized LOC108647426)
- LOC116406901 (uncharacterized LOC116406901)
- LOC116407696 (uncharacterized LOC116407696)
- LOC116410219 (uncharacterized LOC116410219)
- LOC116410834 (uncharacterized LOC116410834)
- polq (polymerase (DNA directed), theta)
- rtl1 (transposon Tf2-1 polyprotein)
- tert (telomerase reverse transcriptase)

Further genes annotated to more specific terms (3):
- terf1 (telomeric repeat binding factor (NIMA-interacting) 1)
- tep1 (telomerase associated protein 1)
- terf2 (telomeric repeat binding factor 2)
